Organism: Mus musculus (genes given as human orthologs)
Source: Harmonizome dataset MPO Gene-Phenotype Associations
Set type: phenotype
Association: gene-phenotype associations from phenotyping studies of knockout mice
Measurement: association by various assays depending on phenotype

Genes (112):
- ARHGAP15 (Rho GTPase activating protein 15)
- EN1 (engrailed homeobox 1)
- TMUB1 (transmembrane and ubiquitin like domain containing 1)
- SLC35C1 (solute carrier family 35 member C1)
- ZFP36 (ZFP36 zinc finger CCCH-type)
- TGFB1 (transforming growth factor beta 1)
- ZBTB46 (zinc finger and BTB domain containing 46)
- LCN2 (lipocalin 2)
- CCR3 (C-C motif chemokine receptor 3)
- JAK2 (Janus kinase 2)
- TWSG1 (twisted gastrulation BMP signaling modulator 1)
- MTOR (mechanistic target of rapamycin kinase)
- FUT4 (fucosyltransferase 4)
- AIRE (autoimmune regulator)
- TSPAN33 (tetraspanin 33)
- MPO (myeloperoxidase)
- CX3CR1 (C-X3-C motif chemokine receptor 1)
- B3GNT6 (UDP-GlcNAc:betaGal beta-1,3-N-acetylglucosaminyltransferase 6)
- CSF1 (colony stimulating factor 1)
- SGPL1 (sphingosine-1-phosphate lyase 1)
- MEFV (MEFV innate immunity regulator, pyrin)
- TET2 (tet methylcytosine dioxygenase 2)
- ITGB2 (integrin subunit beta 2)
- ITGA4 (integrin subunit alpha 4)
- THBS1 (thrombospondin 1)
- IFNB1 (interferon beta 1)
- FZD9 (frizzled class receptor 9)
- CEBPA (CCAAT enhancer binding protein alpha)
- B9D1 (B9 domain containing 1)
- IFNG (interferon gamma)
- PRKDC (protein kinase, DNA-activated, catalytic subunit)
- GIMAP6 (GTPase, IMAP family member 6)
- SETD5 (SET domain containing 5)
- CLEC4E (C-type lectin domain family 4 member E)
- ELMOD1 (ELMO domain containing 1)
- MRPL54 (mitochondrial ribosomal protein L54)
- JAK3 (Janus kinase 3)
- GPR68 (G protein-coupled receptor 68)
- NRAS (NRAS proto-oncogene, GTPase)
- EPAS1 (endothelial PAS domain protein 1)
- HRG (histidine rich glycoprotein)
- RAG2 (recombination activating 2)
- GFI1 (growth factor independent 1 transcriptional repressor)
- FLT3 (fms related receptor tyrosine kinase 3)
- SELL (selectin L)
- GNMT (glycine N-methyltransferase)
- RAF1 (Raf-1 proto-oncogene, serine/threonine kinase)
- ARID4A (AT-rich interaction domain 4A)
- NFKBIA (NFKB inhibitor alpha)
- TBK1 (TANK binding kinase 1)
- IRF8 (interferon regulatory factor 8)
- WAS (WASP actin nucleation promoting factor)
- TNIP1 (TNFAIP3 interacting protein 1)
- KMT2A (lysine methyltransferase 2A)
- INPP5D (inositol polyphosphate-5-phosphatase D)
- PIK3C2A (phosphatidylinositol-4-phosphate 3-kinase catalytic subunit type 2 alpha)
- MFAP2 (microfibril associated protein 2)
- MMP9 (matrix metallopeptidase 9)
- ZFPM1 (zinc finger protein, FOG family member 1)
- CNN2 (calponin 2)
- NF1 (neurofibromin 1)
- CORO1A (coronin 1A)
- ABCG1 (ATP binding cassette subfamily G member 1)
- MIR122 (microRNA 122)
- NLRC3 (NLR family CARD domain containing 3)
- MPZ (myelin protein zero)
- ITGAL (integrin subunit alpha L)
- ESR2 (estrogen receptor 2)
- BACH2 (BACH transcriptional regulator 2)
- RUNX1 (RUNX family transcription factor 1)
- SPTA1 (spectrin alpha, erythrocytic 1)
- IL4R (interleukin 4 receptor)
- PRSS50 (serine protease 50)
- BCL2L11 (BCL2 like 11)
- CSF3 (colony stimulating factor 3)
- SH2B3 (SH2B adaptor protein 3)
- CHD7 (chromodomain helicase DNA binding protein 7)
- IL2RG (interleukin 2 receptor subunit gamma)
- ID1 (inhibitor of DNA binding 1)
- FOXP3 (forkhead box P3)
- SORBS1 (sorbin and SH3 domain containing 1)
- PTPN6 (protein tyrosine phosphatase non-receptor type 6)
- SPNS2 (SPNS lysolipid transporter 2, sphingosine-1-phosphate)
- BCL6B (BCL6B transcription repressor)
- BMAL1 (basic helix-loop-helix ARNT like 1)
- SERPINB2 (serpin family B member 2)
- CSF3R (colony stimulating factor 3 receptor)
- PDLIM7 (PDZ and LIM domain 7)
- PIK3CG (phosphatidylinositol-4,5-bisphosphate 3-kinase catalytic subunit gamma)
- CX3CL1 (C-X3-C motif chemokine ligand 1)
- FLT3LG (fms related receptor tyrosine kinase 3 ligand)
- GNAI2 (G protein subunit alpha i2)
- VCAM1 (vascular cell adhesion molecule 1)
- LGALS3 (galectin 3)
- CCR2 (C-C motif chemokine receptor 2)
- DLL1 (delta like canonical Notch ligand 1)
- GPSM3 (G protein signaling modulator 3)
- CDKN1A (cyclin dependent kinase inhibitor 1A)
- ASXL1 (ASXL transcriptional regulator 1)
- ITGB3 (integrin subunit beta 3)
- NLRP3 (NLR family pyrin domain containing 3)
- FES (FES proto-oncogene, tyrosine kinase)
- ICAM1 (intercellular adhesion molecule 1)
- UNC13D (unc-13 homolog D)
- DIDO1 (death inducer-obliterator 1)
- CSF1R (colony stimulating factor 1 receptor)
- KISS1R (KISS1 receptor)
- LMO2 (LIM domain only 2)
- TREM1 (triggering receptor expressed on myeloid cells 1)
- NPM1 (nucleophosmin 1)
- SMAD3 (SMAD family member 3)
- DIAPH1 (diaphanous related formin 1)

Gene set: abnormal monocyte cell number
any deviation in the count of the large, phagocytic mononuclear leukocytes produced in the vertebrate bone marrow and released into the blood (Mammalian Phenotype Ontology, MP_0012441)
Link: http://www.informatics.jax.org/searches/Phat.cgi?id=MP:0012441
